Organism: Homo sapiens
Source: Harmonizome dataset TISSUES Text-mining Tissue Protein Expression Evidence Scores
Set type: tissue
Association: protein-tissue associations from automated text-mining of biomedical literature
Measurement: association by text-mining

Genes (49):
- CTU1 (cytosolic thiouridylase subunit 1)
- RPL7P32 (ribosomal protein L7 pseudogene 32)
- NR2F6 (nuclear receptor subfamily 2 group F member 6)
- CTU2 (cytosolic thiouridylase subunit 2)
- OPRPN (opiorphin prepropeptide)
- NR1D1 (nuclear receptor subfamily 1 group D member 1)
- MYB (MYB proto-oncogene, transcription factor)
- UBR2 (ubiquitin protein ligase E3 component n-recognin 2)
- SMC2 (structural maintenance of chromosomes 2)
- BIN3 (bridging integrator 3)
- ABR (ABR activator of RhoGEF and GTPase)
- RPL7 (ribosomal protein L7)
- NLRX1 (NLR family member X1)
- RPS14 (ribosomal protein S14)
- TRHDE (thyrotropin releasing hormone degrading enzyme)
- VKORC1 (vitamin K epoxide reductase complex subunit 1)
- BIN1 (bridging integrator 1)
- RIPK2 (receptor interacting serine/threonine kinase 2)
- SETD2 (SET domain containing 2, histone lysine methyltransferase)
- ATP6V0A1 (ATPase H+ transporting V0 subunit a1)
- LGMN (legumain)
- PPA1 (inorganic pyrophosphatase 1)
- SETD1A (SET domain containing 1A, histone lysine methyltransferase)
- GSTM1 (glutathione S-transferase mu 1)
- RFXANK (regulatory factor X associated ankyrin containing protein)
- AP1M2 (adaptor related protein complex 1 subunit mu 2)
- WEE1 (WEE1 G2 checkpoint kinase)
- AP2M1 (adaptor related protein complex 2 subunit mu 1)
- AOX1 (aldehyde oxidase 1)
- CYP20A1 (cytochrome P450 family 20 subfamily A member 1)
- CST4 (cystatin S)
- AXIN2 (axin 2)
- MNX1 (motor neuron and pancreas homeobox 1)
- FBN1 (fibrillin 1)
- FBP1 (fructose-bisphosphatase 1)
- HIF1A (hypoxia inducible factor 1 subunit alpha)
- HSD17B6 (hydroxysteroid 17-beta dehydrogenase 6)
- SCGB1A1 (secretoglobin family 1A member 1)
- MECOM (MDS1 and EVI1 complex locus)
- KLF10 (KLF transcription factor 10)
- HSPA4 (heat shock protein family A (Hsp70) member 4)
- CYP2C9 (cytochrome P450 family 2 subfamily C member 9)
- TUBA1A (tubulin alpha 1a)
- GRM1 (glutamate metabotropic receptor 1)
- PRKN (parkin RBR E3 ubiquitin protein ligase)
- CORT (cortistatin)
- PCNA (proliferating cell nuclear antigen)
- F2 (coagulation factor II, thrombin)
- HK1 (hexokinase 1)

Gene list: tassel
The terminal male inflorescence of some plants and especially Indian corn. (BRENDA Tissue and Enzyme Source Ontology, BTO_0001830)
